mesangial abnormality
Homo sapiens, Harmonizome dataset HPO Gene-Disease Associations

An abnormality of the mesangium, i.e., of the central part of the renal glomerulus between capillaries. (Human Phenotype Ontology, HP_0001966)

Link: http://compbio.charite.de/hpoweb/showterm?id=HP:0001966
Set type: phenotype
Association: gene-phenotype associations by mapping disease genes to disease phenotypes
Measurement: association by data aggregation

Genes (8):
ADA PLCE1 NPHS1 ARHGDIA APOE WT1 LAMB2 COQ6
